# Reduced brain N-acetyl aspartate level by MRS

Organism: Homo sapiens
Source: Human Phenotype Ontology gene annotations

A decrease in the level of N-acetyl aspartate in the brain identified by magnetic resonance spectroscopy (MRS).

Genes with this phenotype in their diseases (19):
- SV2A (synaptic vesicle glycoprotein 2A): developmental and epileptic encephalopathy 113 (OMIM:620772, 1/1)
- GCSH (glycine cleavage system protein H): multiple mitochondrial dysfunctions syndrome 7 (OMIM:620423, 1/1)
- NDUFB7 (NADH:ubiquinone oxidoreductase subunit B7): mitochondrial complex I deficiency, nuclear type 39 (OMIM:620135, 1/1)
- SLC25A12 (solute carrier family 25 member 12): developmental and epileptic encephalopathy, 39 (OMIM:612949, 1/1)
- NGLY1 (N-glycanase 1): congenital disorder of deglycosylation 1 (OMIM:615273, 12/12)
- ATAD3A (ATPase family AAA domain containing 3A): Harel-Yoon syndrome (OMIM:617183, 2/3)
- PPP2R5C (protein phosphatase 2 regulatory subunit B'gamma): Houge-Janssens syndrome 4 (OMIM:621185, 1/1)
- GALC (galactosylceramidase): Infantile Krabbe disease (ORPHA:206436, frequent)
- CACNA1G (calcium voltage-gated channel subunit alpha1 G): Spinocerebellar ataxia type 42 (ORPHA:458803, occasional)
- TBCK (TBC1 domain containing kinase): hypotonia, infantile, with psychomotor retardation and characteristic facies 3 (OMIM:616900, 3/3)
- GFM2 (GTP dependent ribosome recycling factor mitochondrial GFM2): combined oxidative phosphorylation deficiency 39 (OMIM:618397, 1/1)
- PSAP (prosaposin): Infantile Krabbe disease (ORPHA:206436, frequent)
- SDHAF1 (succinate dehydrogenase complex assembly factor 1): mitochondrial complex 2 deficiency, nuclear type 2 (OMIM:619166)
- NFU1 (NFU1 iron-sulfur cluster scaffold): hereditary spastic paraplegia 93 (OMIM:620938, 1/1)
- FBXO28 (F-box protein 28): developmental and epileptic encephalopathy 100 (OMIM:619777, 1/9)
- ASPNAT (aspartate N-acetyltransferase): N-acetylaspartate deficiency (OMIM:614063, 1/1)
- SDHD (succinate dehydrogenase complex subunit D): Mitochondrial Complex II Deficiency Nuclear Type 3 (OMIM:619167, 1/1)
- DNM1L (dynamin 1L): encephalopathy, lethal, due to defective mitochondrial peroxisomal fission 1 (OMIM:614388, 1/1)
- GRM7 (glutamate metabotropic receptor 7): neurodevelopmental disorder with seizures, hypotonia, and brain imaging abnormalities (OMIM:618922, 1/1)

Identifier: HP:0012708
Synonyms: MR Spectroscopy: N-acetylaspartate low in brain; Reduced brain N-acetyl aspartate level by magnetic resonance spectroscopy
Parent terms: is a Abnormal brain N-acetyl aspartate level by MRS
